Set: LINC02328
Species: Homo sapiens
Database: Enrichr library lncHUB lncRNA Co-Expression
Set type: genes whose expression correlates most with the named gene across public RNA-seq samples
Resource: https://amp.pharm.mssm.edu/lnchub/

Genes (100):
TTC24, HIC1, PPP1R18, ADA, CYTH4, CCM2, CXorf65, LYL1, GYPC, ACAP1, NECAP2, NCF4, LAIR1, ARHGAP4, UBASH3A, GAB3, ARHGEF6, TMIGD2, SEPTIN6, C1orf52, RNASE6, HCST, RHOG, PLEKHO1, GMFG,
RAB3IL1, ARHGAP9, LAT, IFI27L2, IFFO1, CD3D, SNX20, SELPLG, EMP3, FCGR1A, WAS, CD300A, LST1, PARVG, VAMP5, SLA, ARHGAP15, PTPN7, RNASEH2B, WIPF1, ZAP70, APBB1IP, GPSM3, FOLR2, FLT3LG,
CLEC2B, RAC2, LIMD2, CBFA2T3, FAM78A, TIPE2, CMTM3, EVI2A, FCGR1BP, TRAF3IP3, C1QB, GIMAP2, SASH3, AIF1, FMNL1, CDKN2D, LIX1L, ATG4C, FERMT3, LAPTM5, CD2, CD99, S1PR4, INKA1, PPP2R3C,
PSTPIP1, RASSF1, LCP2, GAL3ST4, CSF1R, DOCK2, RCSD1, C1QA, RNF166, ANXA2R, RASAL3, CERKL, SIPA1, NCKAP1L, MFNG, TMC8, TBC1D10C, LSP1, CDKN2C, P3H1, HCLS1, AP1M1, CALHM6, IKZF1, VAV1
